HACD3
Homo sapiens, miEAA, miRTarBase mature

microRNAs (24):
- hsa-miR-1324
- hsa-miR-20a-3p
- hsa-miR-29a-5p
- hsa-miR-3166
- hsa-miR-330-3p
- hsa-miR-192-5p
- hsa-miR-4524b-3p
- hsa-miR-615-3p
- hsa-miR-3192-3p
- hsa-miR-128-3p
- hsa-miR-4724-5p
- hsa-miR-132-3p
- hsa-miR-24-3p
- hsa-miR-607
- hsa-miR-193b-3p
- hsa-miR-215-5p
- hsa-miR-433-3p
- hsa-miR-181a-5p
- hsa-miR-1-3p
- hsa-miR-3920
- hsa-miR-1273h-3p
- hsa-miR-4762-3p
- hsa-miR-4771
- hsa-miR-100-5p
